Organism: Rattus norvegicus
Source: Gene Ontology annotations
Aspect: biological process
Evidence codes: ISO sequence orthology

Genes annotated directly (1):
- Pls1 (plastin 1): involved in, ISO

GO term: vestibular receptor cell stereocilium organization
A process that is carried out at the cellular level which results in the assembly, arrangement of constituent parts, or disassembly of a stereocilium. A stereocilium is an actin-based protrusion from the apical surface of vestibular hair cells.
Identifier: GO:0060121
Synonyms: vestibular hair cell stereocilium organization; vestibular receptor cell stereocilium organisation
Parent terms: is a inner ear receptor cell stereocilium organization; is a neuron projection organization; part of vestibular receptor cell morphogenesis
